Organism: Homo sapiens
Source: miEAA, NPInter mature

microRNAs (21):
hsa-miR-296-3p, hsa-miR-491-3p, hsa-miR-219a-5p, hsa-miR-202-3p, hsa-miR-324-3p, hsa-miR-1249-3p, hsa-miR-28-3p, hsa-miR-708-3p, hsa-miR-218-1-3p, hsa-miR-326, hsa-miR-3139, hsa-miR-151a-3p, hsa-miR-18a-3p, hsa-miR-652-3p, hsa-miR-4735-5p, hsa-miR-18b-5p, hsa-miR-9-5p, hsa-miR-330-3p, hsa-miR-103a-2-5p, hsa-miR-129-2-3p, hsa-miR-129-5p

microRNA set: NONHSAG026188
